# ASNUCICLIB

Organism: Homo sapiens
Source: DGIdb

Targets (5):
- CDK9 (cyclin dependent kinase 9): inhibitor; GuideToPharmacology
- CDK7 (cyclin dependent kinase 7): inhibitor; GuideToPharmacology
- CDK2 (cyclin dependent kinase 2): inhibitor; GuideToPharmacology
- KMT2A (lysine methyltransferase 2A): JAX-CKB
- CDK1 (cyclin dependent kinase 1): inhibitor; GuideToPharmacology
